# REACTOME_MITOCHONDRIAL_RIBOSOME_ASSOCIATED_QUALITY_CONTROL

Organism: Mus musculus
Source: MSigDB 2026.2.Mm, Reactome pathways

Mitochondrial ribosome-associated quality control

Members (88):
- Aurkaip1 (aurora kinase A interacting protein 1)
- Chchd1 (coiled-coil-helix-coiled-coil-helix domain containing 1)
- Dap3 (death associated protein 3)
- Eral1 (Era like 12S mitochondrial rRNA chaperone 1)
- Gadd45gip1 (growth arrest and DNA-damage-inducible, gamma interacting protein 1)
- Malsu1 (mitochondrial assembly of ribosomal large subunit 1)
- Mief1 (mitochondrial elongation factor 1)
- Mrpl1 (mitochondrial ribosomal protein L1)
- Mrpl10 (mitochondrial ribosomal protein L10)
- Mrpl11 (mitochondrial ribosomal protein L11)
- Mrpl12 (mitochondrial ribosomal protein L12)
- Mrpl13 (mitochondrial ribosomal protein L13)
- Mrpl14 (mitochondrial ribosomal protein L14)
- Mrpl15 (mitochondrial ribosomal protein L15)
- Mrpl16 (mitochondrial ribosomal protein L16)
- Mrpl17 (mitochondrial ribosomal protein L17)
- Mrpl18 (mitochondrial ribosomal protein L18)
- Mrpl19 (mitochondrial ribosomal protein L19)
- Mrpl2 (mitochondrial ribosomal protein L2)
- Mrpl20 (mitochondrial ribosomal protein L20)
- Mrpl21 (mitochondrial ribosomal protein L21)
- Mrpl22 (mitochondrial ribosomal protein L22)
- Mrpl23 (mitochondrial ribosomal protein L23)
- Mrpl24 (mitochondrial ribosomal protein L24)
- Mrpl27 (mitochondrial ribosomal protein L27)
- Mrpl28 (mitochondrial ribosomal protein L28)
- Mrpl3 (mitochondrial ribosomal protein L3)
- Mrpl30 (mitochondrial ribosomal protein L30)
- Mrpl32 (mitochondrial ribosomal protein L32)
- Mrpl33 (mitochondrial ribosomal protein L33)
- Mrpl34 (mitochondrial ribosomal protein L34)
- Mrpl35 (mitochondrial ribosomal protein L35)
- Mrpl36 (mitochondrial ribosomal protein L36)
- Mrpl37 (mitochondrial ribosomal protein L37)
- Mrpl38 (mitochondrial ribosomal protein L38)
- Mrpl39 (mitochondrial ribosomal protein L39)
- Mrpl4 (mitochondrial ribosomal protein L4)
- Mrpl40 (mitochondrial ribosomal protein L40)
- Mrpl41 (mitochondrial ribosomal protein L41)
- Mrpl42 (mitochondrial ribosomal protein L42)
- Mrpl43 (mitochondrial ribosomal protein L43)
- Mrpl44 (mitochondrial ribosomal protein L44)
- Mrpl45 (mitochondrial ribosomal protein L45)
- Mrpl46 (mitochondrial ribosomal protein L46)
- Mrpl47 (mitochondrial ribosomal protein L47)
- Mrpl48 (mitochondrial ribosomal protein L48)
- Mrpl49 (mitochondrial ribosomal protein L49)
- Mrpl50 (mitochondrial ribosomal protein L50)
- Mrpl51 (mitochondrial ribosomal protein L51)
- Mrpl52 (mitochondrial ribosomal protein L52)
- Mrpl53 (mitochondrial ribosomal protein L53)
- Mrpl54 (mitochondrial ribosomal protein L54)
- Mrpl55 (mitochondrial ribosomal protein L55)
- Mrpl57 (mitochondrial ribosomal protein L57)
- Mrpl58 (mitochondrial ribosomal protein L58)
- Mrpl9 (mitochondrial ribosomal protein L9)
- Mrps10 (mitochondrial ribosomal protein S10)
- Mrps11 (mitochondrial ribosomal protein S11)
- Mrps12 (mitochondrial ribosomal protein S12)
- Mrps14 (mitochondrial ribosomal protein S14)
- Mrps15 (mitochondrial ribosomal protein S15)
- Mrps16 (mitochondrial ribosomal protein S16)
- Mrps17 (mitochondrial ribosomal protein S17)
- Mrps18a (mitochondrial ribosomal protein S18A)
- Mrps18b (mitochondrial ribosomal protein S18B)
- Mrps18c (mitochondrial ribosomal protein S18C)
- Mrps2 (mitochondrial ribosomal protein S2)
- Mrps21 (mitochondrial ribosomal protein S21)
- Mrps22 (mitochondrial ribosomal protein S22)
- Mrps23 (mitochondrial ribosomal protein S23)
- Mrps24 (mitochondrial ribosomal protein S24)
- Mrps25 (mitochondrial ribosomal protein S25)
- Mrps26 (mitochondrial ribosomal protein S26)
- Mrps27 (mitochondrial ribosomal protein S27)
- Mrps28 (mitochondrial ribosomal protein S28)
- Mrps30 (mitochondrial ribosomal protein S30)
- Mrps31 (mitochondrial ribosomal protein S31)
- Mrps33 (mitochondrial ribosomal protein S33)
- Mrps34 (mitochondrial ribosomal protein S34)
- Mrps35 (mitochondrial ribosomal protein S35)
- Mrps36
- Mrps5 (mitochondrial ribosomal protein S5)
- Mrps6 (mitochondrial ribosomal protein S6)
- Mrps7 (mitchondrial ribosomal protein S7)
- Mrps9 (mitochondrial ribosomal protein S9)
- Ndufab1 (NADH:ubiquinone oxidoreductase subunit AB1)
- Oxa1l (oxidase assembly 1-like)
- Ptcd3 (pentatricopeptide repeat domain 3)

Exact source: R-MMU-9937383
